Organism: Rattus norvegicus
Source: miEAA, GO Annotations indirect mature

microRNAs (1):
- rno-miR-200a-3p

microRNA set: positive regulation of molecular function (GO:0044093)
